GO term: regulation of urine volume
Species: Xenopus tropicalis
Database: Gene Ontology annotations
Description: Any process that modulates the amount of urine excreted from the body over a unit of time.
Identifier: GO:0035809
Synonyms: regulation of urinary volume; regulation of urine flow
Parent terms: is a renal system process; is a regulation of body fluid levels
Child terms with annotated genes: positive regulation of urine volume (1)
Aspect: biological process
Evidence codes: IBA biological aspect of ancestor

Genes annotated directly (1):
- adm (adrenomedullin): involved in, IBA

Further genes annotated to more specific terms (1):
has2
